Organism: Homo sapiens
Source: Harmonizome dataset PFOCR Pathway Figure Associations 2024
Set type: pathway
Association: protein-pathway associations extracted from figures in published literature
Measurement: association by literature curation

Genes (8):
TLR9, MYD88, CCR2, TLR4, TBK1, TLR8, TLR3, TLR7

Set: PMC2746238__F2
Induction of autoimmunity by pristane and other naturally-occurring hydrocarbons (Pathway Figure Optical Character Recognition, )
Study: PMC2746238
Link: https://pfocr.wikipathways.org/figures/PMC2746238__F2.html
